Gene set: Dyggve-Melchior-Clausen syndrome
Species: Homo sapiens
Database: Enrichr library Rare Diseases AutoRIF Gene Lists
Set type: genes associated with a disease
Resource: https://amp.pharm.mssm.edu/geneshot/

Genes (13):
- FURIN (furin, paired basic amino acid cleaving enzyme)
- PPIB (peptidylprolyl isomerase B)
- GOLM1 (golgi membrane protein 1)
- PAPSS2 (3'-phosphoadenosine 5'-phosphosulfate synthase 2)
- ARC (activity regulated cytoskeleton associated protein)
- FMOD (fibromodulin)
- BGN (biglycan)
- OSCAR (osteoclast associated Ig-like receptor)
- RAB33B (RAB33B, member RAS oncogene family)
- DCN (decorin)
- LUM (lumican)
- CAD (carbamoyl-phosphate synthetase 2, aspartate transcarbamylase, and dihydroorotase)
- DYM (dymeclin)
